GO term: microtubule plus-end binding
Species: Drosophila melanogaster
Database: Gene Ontology annotations
Description: Binding to the plus end of a microtubule.
Identifier: GO:0051010
Parent terms: is a microtubule binding
Aspect: molecular function
Evidence codes: IBA biological aspect of ancestor; IDA direct assay; IEA electronic annotation; TAS traceable author statement

Genes annotated directly (7):
- CLIP-190 (Cytoplasmic linker protein 190): enables, IDA PMID:16105886
- nod (no distributive disjunction): enables, IDA PMID:16148044
- Spindly (spindly): enables, TAS PMID:19468067
- Eb1 (Eb1): enables, IDA PMID:39475714; IBA
- CG18190 (uncharacterized protein): enables, IDA PMID:39475714; IBA
- msps (mini spindles): enables, IEA
- Kank (kank): enables, IDA PMID:25203404

Genes annotated directly: enables, IBA (5):
- CG2955 (uncharacterized protein)
- Mst27D (Male specific transcript 27D)
- CG15306 (uncharacterized protein)
- CG32371 (uncharacterized protein)
- Tbcb (Tubulin-binding cofactor B)
